Organism: Homo sapiens
Source: Gene Ontology annotations
Aspect: biological process
Evidence codes: IBA biological aspect of ancestor; IDA direct assay; IEA electronic annotation; IMP mutant phenotype; ISS sequence or structural similarity; NAS non-traceable author statement; TAS traceable author statement

Genes annotated directly (13):
- CORO1C (coronin 1C): involved in, ISS; IEA
- EDN2 (endothelin 2): involved in, IDA PMID:12207323
- CCL5 (C-C motif chemokine ligand 5): involved in, TAS PMID:18337562
- CXCL17 (C-X-C motif chemokine ligand 17): involved in, IBA; IEA
- SAA1 (serum amyloid A1): involved in, IDA PMID:7561109
- CCL3 (C-C motif chemokine ligand 3): involved in, ISS
- CCL2 (C-C motif chemokine ligand 2): involved in, IDA PMID:12207323; IDA PMID:25411203
- CKLF (chemokine like factor): involved in, IDA PMID:11415443
- AZU1 (azurocidin 1): involved in, NAS PMID:1919011
- TAFA4 (TAFA chemokine like family member 4): involved in, ISS; IBA; IEA
- LGALS3 (galectin 3): involved in, IDA (occurs in alveolar macrophage; occurs in blood) PMID:10925302; IBA
- MMP2 (matrix metallopeptidase 2): involved in, IEA
- EDNRB (endothelin receptor type B): involved in, IMP PMID:12207323

GO term: macrophage chemotaxis
The movement of a macrophage in response to an external stimulus.
Identifier: GO:0048246
Parent terms: is a leukocyte chemotaxis; is a macrophage migration
